Organism: Homo sapiens
Source: miEAA, NPInter mature

microRNAs (8):
- hsa-miR-1197
- hsa-miR-1224-3p
- hsa-miR-18a-3p
- hsa-miR-18b-5p
- hsa-miR-329-3p
- hsa-miR-362-5p
- hsa-miR-410-3p
- hsa-miR-4735-5p

microRNA set: NONHSAG008664
